GTEx eQTL 2025
Organism: Homo sapiens
Source: Harmonizome
Significance values for all gene-SNP pairs testing likelihood that SNP affects gene expression

## chr14_100302826_C_T_b38
SNP on Chromosome 14 (Genotype Tissue Expression, rs1059264)
Genes: SLC25A29

## chr15_76649911_T_G_b38
SNP on Chromosome 15 (Genotype Tissue Expression, rs10152247)
Genes: SCAPER

## chr8_70688707_T_C_b38
SNP on Chromosome 8 (Genotype Tissue Expression, rs6987007)
Genes: XKR9

## chr11_18412612_T_TC_b38
SNP on Chromosome 11 (Genotype Tissue Expression)
Genes: LDHC

## chr1_31208343_A_AC_b38
SNP on Chromosome 1 (Genotype Tissue Expression)
Genes: NKAIN1

## chr22_45153968_G_C_b38
SNP on Chromosome 22 (Genotype Tissue Expression, rs4823448)
Genes: NUP50

## chr8_70856230_A_C_b38
SNP on Chromosome 8 (Genotype Tissue Expression, rs11996338)
Genes: XKR9, LACTB2

## chr1_88948237_A_G_b38
SNP on Chromosome 1 (Genotype Tissue Expression, rs2893083)
Genes: KYAT3

## chr10_46016302_T_C_b38
SNP on Chromosome 10 (Genotype Tissue Expression, rs112517326)
Genes: AGAP4

## chr6_130828987_T_C_b38
SNP on Chromosome 6 (Genotype Tissue Expression, rs9388858)
Genes: SMLR1

## chr15_97961645_T_C_b38
SNP on Chromosome 15 (Genotype Tissue Expression, rs28712629)
Genes: ARRDC4

## chr22_32508663_G_A_b38
SNP on Chromosome 22 (Genotype Tissue Expression, rs9621473)
Genes: BPIFC

## chr6_32644006_A_G_b38
SNP on Chromosome 6 (Genotype Tissue Expression, rs9273027)
Genes: HLA-DQB2

## chr2_97552405_T_G_b38
SNP on Chromosome 2 (Genotype Tissue Expression, rs10169777)
Genes: ANKRD36B

## chr2_112057425_G_A_b38
SNP on Chromosome 2 (Genotype Tissue Expression, rs6727484)
Genes: TMEM87B

## chr22_17007933_C_CG_b38
SNP on Chromosome 22 (Genotype Tissue Expression, rs11378060)
Genes: GAB4

## chr22_41379876_A_G_b38
SNP on Chromosome 22 (Genotype Tissue Expression, rs73176682)
Genes: TEF

## chr19_49451099_G_A_b38
SNP on Chromosome 19 (Genotype Tissue Expression, rs6509432)
Genes: PIH1D1

## chr3_48263966_C_T_b38
SNP on Chromosome 3 (Genotype Tissue Expression, rs17647717)
Genes: ZNF589, NME6

## chr11_679915_G_A_b38
SNP on Chromosome 11 (Genotype Tissue Expression, rs28392994)
Genes: TMEM80

## chr1_245298946_C_T_b38
SNP on Chromosome 1 (Genotype Tissue Expression, rs6665809)
Genes: KIF26B

## chr2_36582924_T_C_b38
SNP on Chromosome 2 (Genotype Tissue Expression, rs13385408)
Genes: FEZ2

## chr14_104774548_C_G_b38
SNP on Chromosome 14 (Genotype Tissue Expression, rs2494734)
Genes: AKT1

## chr4_7929884_G_C_b38
SNP on Chromosome 4 (Genotype Tissue Expression, rs17771470)
Genes: AFAP1

## chr8_63022898_T_C_b38
SNP on Chromosome 8 (Genotype Tissue Expression, rs12541873)
Genes: GGH

## chr16_4758522_A_C_b38
SNP on Chromosome 16 (Genotype Tissue Expression, rs3747603)
Genes: ZNF500

## chr6_42952678_A_AC_b38
SNP on Chromosome 6 (Genotype Tissue Expression, rs59824590)
Genes: PEX6

## chr16_89779787_A_G_b38
SNP on Chromosome 16 (Genotype Tissue Expression, rs1800335)
Genes: FANCA

## chr19_4796120_C_T_b38
SNP on Chromosome 19 (Genotype Tissue Expression, rs1541455)
Genes: FEM1C

## chr15_78529264_C_T_b38
SNP on Chromosome 15 (Genotype Tissue Expression, rs11636131)
Genes: CHRNA5, PSMA4

